Relations of Homo sapiens KIF27 in curated interaction databases, through Pathway Commons

KIF27 interacts with BIRC3 (BioGRID) [PMID 30948266]; CIT (BioGRID) [PMID 31586073]; CUL4A (BioGRID) [PMID 32235678]; KIF23 (BioGRID) [PMID 31586073]; MAGEA3 (IntAct/BioGRID) [PMID 32296183]; MAGEA6 (IntAct/BioGRID) [PMID 32296183]; PRKCSH (IntAct/BioGRID) [PMID 30021884]; PSMD14 (BioGRID) [PMID 30745168]; RBM3 (BioGRID) [PMID 26472337]; SNW1 (IntAct/BioGRID) [PMID 20467437]; STAT3 (IntAct/BioGRID) [PMID 25609649]; TBC1D7 (IntAct/BioGRID) [PMID 26186194, 28514442, 33961781]; TES (BioGRID) [PMID 28378594]; TRIM37 (BioGRID) [PMID 33194618].